# Tfap2a (transcription factor AP-2, alpha)

Organism: Mus musculus
Source: TFLink, small-scale evidence

Targets (120):
- Fgfr1 (fibroblast growth factor receptor 1): chromatin immunoprecipitation assay, inferred by curator [GTRD, TRED]; PMID 27924024, 17202159
- Crygc (crystallin, gamma C): inferred by curator [TRED]; PMID 17202159
- Cacna1e (calcium channel, voltage-dependent, R type, alpha 1E subunit): chromatin immunoprecipitation assay, inferred by curator [GTRD, TRED]; PMID 27924024, 17202159
- Ncan (neurocan): inferred by curator [TRED]; PMID 17202159
- Vegfc (vascular endothelial growth factor C): inferred by curator [TRED]; PMID 17202159
- Gfap (glial fibrillary acidic protein): inferred by curator [TRED]; PMID 17202159
- Abcd2 (ATP-binding cassette, sub-family D member 2): inferred by curator [TRED]; PMID 17202159
- Mmp2 (matrix metallopeptidase 2): inferred by curator [TRED]; PMID 17202159
- Hsd17b2 (hydroxysteroid (17-beta) dehydrogenase 2): chromatin immunoprecipitation assay, inferred by curator [GTRD, TRED]; PMID 27924024, 17202159
- Gpc3 (glypican 3): inferred by curator [TRED]; PMID 17202159
- Atp2a2 (ATPase, Ca++ transporting, cardiac muscle, slow twitch 2): chromatin immunoprecipitation assay, inferred by curator [GTRD, TRED]; PMID 27924024, 17202159
- Il7r (interleukin 7 receptor): inferred by curator [TRED]; PMID 17202159
- Il3ra (interleukin 3 receptor, alpha chain): inferred by curator [TRED]; PMID 17202159
- Ccnd2 (cyclin D2): inferred by curator [TRED]; PMID 17202159
- Tbxa2r (thromboxane A2 receptor): inferred by curator [TRED]; PMID 17202159
- Fgfr3 (fibroblast growth factor receptor 3): chromatin immunoprecipitation assay, inferred by curator [GTRD, TRED]; PMID 27924024, 17202159
- Pggt1b (protein geranylgeranyltransferase type I, beta subunit): inferred by curator [TRED]; PMID 17202159
- Kdr (kinase insert domain protein receptor): inferred by curator [TRED]; PMID 17202159
- Tgfb3 (transforming growth factor, beta 3): inferred by curator [TRED]; chromatin immunoprecipitation assay, inferred by curator [GTRD, TRED]; PMID 17202159, 27924024
- Apex1 (apurinic/apyrimidinic endonuclease 1): inferred by curator [TRED]; PMID 17202159
- Prph (peripherin): inferred by curator [TRED]; PMID 17202159
- Pdia4 (protein disulfide isomerase associated 4): inferred by curator [TRED]; PMID 17202159
- Csrp2 (cysteine and glycine-rich protein 2): chromatin immunoprecipitation assay, inferred by curator [GTRD, TRED]; PMID 27924024, 17202159
- Cdh1 (cadherin 1): inferred by curator [TRED]; PMID 17202159
- Ptgs2 (prostaglandin-endoperoxide synthase 2): chromatin immunoprecipitation assay, inferred by curator [GTRD, TRED]; PMID 27924024, 17202159
- Sigmar1 (sigma non-opioid intracellular receptor 1): inferred by curator [TRED]; PMID 17202159
- Ucp2 (uncoupling protein 2 (mitochondrial, proton carrier)): chromatin immunoprecipitation assay, inferred by curator [GTRD, TRED]; PMID 27924024, 17202159
- Cited1 (Cbp/p300-interacting transactivator with Glu/Asp-rich carboxy-terminal domain 1): chromatin immunoprecipitation assay, inferred by curator [GTRD, TRED]; PMID 27924024, 17202159
- Oprd1 (opioid receptor, delta 1): inferred by curator [TRED]; PMID 17202159
- Mt3 (metallothionein 3): chromatin immunoprecipitation assay, inferred by curator [GTRD, TRED]; PMID 27924024, 17202159
- Abcb1b (ATP-binding cassette, sub-family B member 1B): inferred by curator [TRED]; PMID 17202159
- Ccl17 (C-C motif chemokine ligand 17): inferred by curator [TRED]; PMID 17202159
- Plat (plasminogen activator, tissue): inferred by curator [TRED]; PMID 17202159
- Lamb3 (laminin, beta 3): chromatin immunoprecipitation assay, inferred by curator [GTRD, TRED]; PMID 27924024, 17202159
- Nthl1 (nth (endonuclease III)-like 1 (E.coli)): chromatin immunoprecipitation assay, inferred by curator [GTRD, TRED]; PMID 27924024, 17202159
- Il13 (interleukin 13): inferred by curator [TRED]; PMID 17202159
- Ceacam2 (CEA cell adhesion molecule 2): inferred by curator [TRED]; PMID 17202159
- Gm2a (GM2 ganglioside activator protein): chromatin immunoprecipitation assay, inferred by curator [GTRD, TRED]; PMID 27924024, 17202159
- Prdx3 (peroxiredoxin 3): chromatin immunoprecipitation assay, inferred by curator [GTRD, TRED]; PMID 27924024, 17202159
- Sdc4 (syndecan 4): chromatin immunoprecipitation assay, inferred by curator [GTRD, TRED]; PMID 27924024, 17202159
- Htt (huntingtin): chromatin immunoprecipitation assay, inferred by curator [GTRD, TRED]; PMID 27924024, 17202159
- Bsg (basigin): chromatin immunoprecipitation assay, inferred by curator [GTRD, TRED]; PMID 27924024, 17202159
- Myod1 (myogenic differentiation 1): inferred by curator [TRED]; PMID 17202159
- Fli1 (Fli1 proto-oncogene, ETS transcription factor): inferred by curator [TRED]; PMID 17202159
- B4galt1 (UDP-Gal:betaGlcNAc beta 1,4- galactosyltransferase, polypeptide 1): chromatin immunoprecipitation assay, inferred by curator [GTRD, TRED]; PMID 27924024, 17202159
- Gja5 (gap junction protein, alpha 5): inferred by curator [TRED]; PMID 17202159
- Plk1 (polo like kinase 1): inferred by curator [TRED]; PMID 17202159
- Cdkn1a (cyclin dependent kinase inhibitor 1A): inferred by curator [TRED]; PMID 17202159
- Pkd1 (polycystin 1, transient receptor potential channel interacting): inferred by curator [TRED]; PMID 17202159
- Slc26a1 (solute carrier family 26 (sulfate transporter), member 1): inferred by curator [TRED]; PMID 17202159
- Mogs (mannosyl-oligosaccharide glucosidase): chromatin immunoprecipitation assay, inferred by curator [GTRD, TRED]; PMID 27924024, 17202159
- Mmp9 (matrix metallopeptidase 9): inferred by curator [TRED]; PMID 17202159
- Hpn (hepsin): chromatin immunoprecipitation assay, inferred by curator [GTRD, TRED]; PMID 27924024, 17202159
- Stat3 (signal transducer and activator of transcription 3): chromatin immunoprecipitation assay, inferred by curator [GTRD, TRED]; PMID 27924024, 17202159
- Hpgd (hydroxyprostaglandin dehydrogenase 15 (NAD)): inferred by curator [TRED]; PMID 17202159
- Hsd17b1 (hydroxysteroid (17-beta) dehydrogenase 1): inferred by curator [TRED]; PMID 17202159
- Clgn (calmegin): inferred by curator [TRED]; PMID 17202159
- Kit (Kit proto-oncogene receptor tyrosine kinase): inferred by curator [TRED]; PMID 17202159
- Ifngr2 (interferon gamma receptor 2): inferred by curator [TRED]; PMID 17202159
- Syn2 (synapsin II): inferred by curator [TRED]; PMID 17202159
- Ppia (peptidylprolyl isomerase A): chromatin immunoprecipitation assay, inferred by curator [GTRD, TRED]; PMID 27924024, 17202159
- Glis2 (GLIS family zinc finger 2): chromatin immunoprecipitation assay, inferred by curator [GTRD, TRED]; PMID 27924024, 17202159
- Man2b1 (mannosidase 2, alpha B1): inferred by curator [TRED]; PMID 17202159
- Apoe (apolipoprotein E): chromatin immunoprecipitation assay, inferred by curator [GTRD, TRRUST]; PMID 27924024, 29087512, 15181251
- Pkd2 (polycystin 2, transient receptor potential cation channel): inferred by curator [TRED]; PMID 17202159
- Ctsl (cathepsin L): chromatin immunoprecipitation assay, inferred by curator [GTRD, TRED]; PMID 27924024, 17202159
- Lhcgr (luteinizing hormone/choriogonadotropin receptor): inferred by curator [TRED, TRRUST]; PMID 11174851, 17202159, 29087512
- Abcb1a (ATP-binding cassette, sub-family B member 1A): inferred by curator [TRED]; PMID 17202159
- Col1a2 (collagen, type I, alpha 2): inferred by curator [TRED]; PMID 17202159
- Itpr1 (inositol 1,4,5-trisphosphate receptor 1): chromatin immunoprecipitation assay, inferred by curator [GTRD, TRED, TRRUST]; PMID 17202159, 10095099, 29087512, 27924024
- Ptx3 (pentraxin related gene): inferred by curator [TRED]; PMID 17202159
- Mapk3 (mitogen-activated protein kinase 3): chromatin immunoprecipitation assay, inferred by curator [GTRD, TRED]; PMID 27924024, 17202159
- Ptger2 (prostaglandin E receptor 2 (subtype EP2)): inferred by curator [TRED]; PMID 17202159
- Setd1a (SET domain containing 1A): chromatin immunoprecipitation assay, inferred by curator [GTRD, TRED]; PMID 27924024, 17202159
- Atp10a (ATPase, class V, type 10A): inferred by curator [TRED]; PMID 17202159
- Meis1 (Meis homeobox 1): inferred by curator [TRRUST]; PMID 29087512, 23660297
- Bgn (biglycan): inferred by curator [TRED]; PMID 17202159
- Oaz1 (ornithine decarboxylase antizyme 1): chromatin immunoprecipitation assay, inferred by curator [GTRD, TRED]; PMID 27924024, 17202159
- Dlc1 (deleted in liver cancer 1): inferred by curator [TRED]; PMID 17202159
- Sparc (secreted acidic cysteine rich glycoprotein): inferred by curator [TRED]; PMID 17202159
- Fst (follistatin): inferred by curator [TRED]; PMID 17202159
- Fos (Fos proto-oncogene, AP-1 transcription factor subunit): chromatin immunoprecipitation assay, inferred by curator [GTRD, TRED]; PMID 27924024, 17202159
- Slc6a4 (solute carrier family 6 (neurotransmitter transporter, serotonin), member 4): inferred by curator [TRED]; PMID 17202159
- Madcam1 (mucosal vascular addressin cell adhesion molecule 1): inferred by curator [TRED]; PMID 17202159
- Psen1 (presenilin 1): inferred by curator [TRED]; PMID 17202159
- Vegfb (vascular endothelial growth factor B): chromatin immunoprecipitation assay, inferred by curator [GTRD, TRED]; PMID 27924024, 17202159
- Hfe (homeostatic iron regulator): chromatin immunoprecipitation assay, inferred by curator [GTRD, TRED]; PMID 27924024, 17202159
- Cd24a (CD24a antigen): chromatin immunoprecipitation assay, inferred by curator [GTRD, TRED]; PMID 27924024, 17202159
- Msx1 (msh homeobox 1): chromatin immunoprecipitation assay, inferred by curator [GTRD, TRED]; PMID 27924024, 17202159
- Csf2 (colony stimulating factor 2 (granulocyte-macrophage)): inferred by curator [TRED]; PMID 17202159
- Ptma (prothymosin alpha): chromatin immunoprecipitation assay, inferred by curator [GTRD, TRED]; PMID 27924024, 17202159
- Col7a1 (collagen, type VII, alpha 1): chromatin immunoprecipitation assay, inferred by curator [GTRD, TRED]; PMID 27924024, 17202159
- Ggt1 (gamma-glutamyltransferase 1): chromatin immunoprecipitation assay, inferred by curator [GTRD, TRED]; PMID 27924024, 17202159
- Erbb2 (erb-b2 receptor tyrosine kinase 2): inferred by curator [TRED]; PMID 17202159
- Bfsp1 (beaded filament structural protein 1, in lens-CP94): inferred by curator [TRED]; PMID 17202159
- Hoxa9 (homeobox A9): inferred by curator [TRRUST]; PMID 29087512, 23660297
- Klf16 (Kruppel-like transcription factor 16): chromatin immunoprecipitation assay, inferred by curator [GTRD, TRED]; PMID 27924024, 17202159
- Krt10 (keratin 10): inferred by curator [TRED]; PMID 17202159
- Pax8 (paired box 8): chromatin immunoprecipitation assay, inferred by curator [GTRD, TRED]; PMID 27924024, 17202159
- Dhx9 (DExH-box helicase 9): inferred by curator [TRED]; PMID 17202159
- Igfbp5 (insulin-like growth factor binding protein 5): inferred by curator [TRED]; PMID 17202159
- Dmd (dystrophin, muscular dystrophy): inferred by curator [TRRUST]; PMID 29087512, 19943855
- Cebpa (CCAAT/enhancer binding protein alpha): inferred by curator [TRRUST]; PMID 11050170, 29087512
- Kctd13 (potassium channel tetramerisation domain containing 13): chromatin immunoprecipitation assay, inferred by curator [GTRD, TRED, TRRUST]; PMID 17202159, 15757666, 29087512, 27924024
- Ckm (creatine kinase, muscle): inferred by curator [TRED]; PMID 17202159
- Ugcg (UDP-glucose ceramide glucosyltransferase): chromatin immunoprecipitation assay, inferred by curator [GTRD, TRED]; PMID 27924024, 17202159
- Hck (Hck proto-oncogene, Src family tyrosine kinase): inferred by curator [TRED]; PMID 17202159
- Scd1 (stearoyl-Coenzyme A desaturase 1): inferred by curator [TRED]; PMID 17202159
- Hgf (hepatocyte growth factor): inferred by curator [TRED]; PMID 17202159
- Hoxa7 (homeobox A7): chromatin immunoprecipitation assay, inferred by curator [GTRD, TRRUST]; PMID 29087512, 27924024, 23660297
- Rgn (regucalcin): inferred by curator [TRED]; PMID 17202159
- Vegfa (vascular endothelial growth factor A): chromatin immunoprecipitation assay, inferred by curator [GTRD, TRED, TRRUST]; PMID 14744778, 17202159, 29087512, 27924024
- Pomc (pro-opiomelanocortin-alpha): inferred by curator [TRED]; PMID 17202159
- Itga7 (integrin alpha 7): inferred by curator [TRED]; PMID 17202159
- Ckmt1 (creatine kinase, mitochondrial 1, ubiquitous): inferred by curator [TRED]; PMID 17202159
- Flii (flightless I actin binding protein): chromatin immunoprecipitation assay, inferred by curator [GTRD, TRED]; PMID 27924024, 17202159
- Slc29a1 (solute carrier family 29 (nucleoside transporters), member 1): chromatin immunoprecipitation assay, inferred by curator [GTRD, TRED]; PMID 27924024, 17202159
- Crx (cone-rod homeobox): inferred by curator [TRED]; PMID 17202159
- Fbln1 (fibulin 1): inferred by curator [TRED]; PMID 17202159
- Sat1 (spermidine/spermine N1-acetyl transferase 1): chromatin immunoprecipitation assay, inferred by curator [GTRD, TRED]; PMID 27924024, 17202159
